Organism: Mus musculus
Source: MSigDB 2026.2.Mm, Mammalian Phenotype Ontology

Members (6):
Fgfr3, Phospho1, Smpd3, Hspg2, Il6st, Cpap

Set: MP_BOWED_HUMERUS
increased curvature of the bone of the forelimb that articulates with the scapula above and the radius and ulna below
Exact source: MP:0004373
